Organism: Homo sapiens
Source: MSigDB 2026.2.Hs, GO cellular component

Members (18):
- RSPH3 (radial spoke head 3)
- RSPH14 (radial spoke head 14 homolog)
- CFAP119 (cilia and flagella associated protein 119)
- CFAP206 (cilia and flagella associated protein 206)
- DYDC1 (DPY30 domain containing 1)
- RSPH1 (radial spoke head component 1)
- CFAP61 (cilia and flagella associated protein 61)
- CYB5D1 (cytochrome b5 domain containing 1)
- CFAP251 (cilia and flagella associated protein 251)
- DYNLL2 (dynein light chain LC8-type 2)
- ROPN1L (rhophilin associated tail protein 1 like)
- NME5 (NME/NM23 family member 5)
- RSPH6A (radial spoke head 6 homolog A)
- RSPH4A (radial spoke head component 4A)
- RSPH9 (radial spoke head component 9)
- CFAP91 (cilia and flagella associated protein 91)
- IQUB (IQ motif and ubiquitin domain containing)
- DNAJB13 (DnaJ heat shock protein family (Hsp40) member B13)

Gene set: GOCC_RADIAL_SPOKE
radial spoke
Exact source: GO:0001534
